Organism: Arabidopsis thaliana
Source: Gene Ontology annotations
Aspect: biological process
Evidence codes: IBA biological aspect of ancestor; IDA direct assay; IMP mutant phenotype

Genes annotated directly (7):
- PEX12 (peroxin-12): acts upstream of or within, IDA PMID:23336935
- PEX10 (peroxin 10): acts upstream of or within, IDA PMID:23336935
- RHA3A (RING-H2 finger A3A): involved in, IDA
- TED3 (Pex2/Pex12 N-terminal domain-containing protein / zinc finger (C3HC4-type RING finger) family protein): acts upstream of or within, IDA PMID:23336935
- RHA3B (RING-H2 finger A3B): involved in, IMP
- AT3G26750 (HECT-like ubiquitin-conjugating enzyme (E2)-binding protein): involved in, IBA
- HUB1 (histone mono-ubiquitination 1): acts upstream of or within, IDA PMID:17329565

GO term: protein monoubiquitination
Addition of a single ubiquitin group to a protein.
Identifier: GO:0006513
Synonyms: protein monoubiquitinylation; protein monoubiquitylation
Parent terms: is a protein ubiquitination
